prolactin receptor activity
Sus scrofa, Gene Ontology annotations

Combining with prolactin and transmitting the signal from one side of the membrane to the other to initiate a change in cell activity.

Identifier: GO:0004925
Parent terms: is a cytokine receptor activity
Aspect: molecular function
Evidence codes: IBA biological aspect of ancestor; IEA electronic annotation

Genes annotated directly (2):
- PRLR (prolactin receptor): enables, IBA; IEA
- IL23R (interleukin 23 receptor): enables, IBA
